Organism: Macaca mulatta
Source: Gene Ontology annotations
Aspect: molecular function
Evidence codes: IEA electronic annotation

Genes annotated directly (2):
- MCM9 (minichromosome maintenance 9 homologous recombination repair factor): enables, IEA
- MCM8 (minichromosome maintenance 8 homologous recombination repair factor): enables, IEA

GO term: MutSbeta complex binding
Binding to a MutSbeta mismatch repair complex.
Identifier: GO:0032408
Parent terms: is a mismatch repair complex binding
